inviable aneuploid spore
Schizosaccharomyces pombe, PomBase single-locus phenotype annotations

A viability phenotype in which an aneuploid spore is unable to survive under conditions in which wild type spores survive. An inviable spore does not germinate.

Identifier: FYPO:0007391
Synonyms: abolished aneuploid spore germination; aneuploid spore germination abolished; decreased aneuploid spore viability
Parent terms: is a inviable spore

Genes whose perturbation gives this phenotype (10):
- btf3 (nascent polypeptide-associated complex beta subunit): btf3delta (deletion, microscopy) PMID:22737087
- caf16 (CCR4-Not complex subunit Caf16): caf16delta (deletion, microscopy) PMID:22737087
- clp1 (Cdc14 family protein phosphatase Clp1): clp1delta (deletion, microscopy) PMID:22737087
- mdv1 (CCR4-Not complex subunit Caf4/Mdv1): mdv1delta (deletion, microscopy) PMID:22737087
- not2 (CCR4-Not complex subunit Not2): not2delta (deletion, microscopy) PMID:22737087
- not3 (CCR4-Not complex subunit Not3/5): not3delta (deletion, microscopy) PMID:22737087
- pan3 (poly(A)-specific ribonuclease complex subunit Pan3): pan3delta (deletion, microscopy) PMID:22737087
- ppk26 (PAN complex subunit Ppk26): pan302delta (deletion, microscopy) PMID:22737087
- rcd1 (CCR4-NOT complex subunit Rcd1): rcd1delta (deletion, microscopy) PMID:22737087
- swi6 (heterochromatin (HP1) family chromodomain protein Swi6): swi6delta (deletion, microscopy) PMID:22737087
